Organism: Drosophila melanogaster
Source: Gene Ontology annotations
Aspect: cellular component
Further genes annotated only to more specific terms: 1999
Evidence codes: IBA biological aspect of ancestor; IDA direct assay; IEA electronic annotation

Genes annotated directly (9):
- Ack (Activated Cdc42 kinase): located in, IDA PMID:23562806
- Btk (Bruton tyrosine kinase): located in, IDA PMID:25305143
- dock (dreadlocks): located in, IDA PMID:23562806
- GMF (Glia maturation factor): located in, IDA PMID:25308079; IEA
- gogo (golden goal): is active in, IBA
- Mob2 (Mob2): located in, IDA PMID:15975907
- nSMase (neutral sphingomyelinase): is active in, IBA
- Rae1 (Rae1): located in, IDA PMID:27494403
- trc (tricornered): located in, IDA PMID:15975907

Genes annotated directly: located in, IEA (39):
CG34347, dnr1, hop, ck, Fak, moody, yrt, alpha-Catr, CG30054, Apc, Pez, Bili, rhea, Sec5, RhoGAP15B, alpha-Cat, CG42788, Cortactin, cora, wts, Myo81F, Apc2, Ptpmeg, Frmd5, loco,
Myo10A, Vinc, CG43867, pico, CG17760, Shark, gish, cta, Abp1, Tre1, Galphaq, Myo28B1, Cdep, ex

GO term: cell periphery
The broad region around and including the plasma membrane of a cell, encompassing the cell cortex (inside the cell), the plasma membrane, and any external encapsulating structures.
Identifier: GO:0071944
Parent terms: is a cellular anatomical structure
Child terms with annotated genes: plasma membrane (1932); cell cortex (220)
